Structure: lung (part 10 of 12)
Species: Mus musculus
Database: Alliance of Genome Resources curated wild-type expression
Identifier: EMAPA:16728
Parent terms: is a organ; part of respiratory system
Child terms with annotated genes: left lung (367); right lung (359); alveolar system (180); lobar bronchus (171); bronchiole (247); lung epithelium (694); lung mesenchyme (456); lung vascular element (201); lung connective tissue (14); lung parenchyma (38); lung rudiment (32); lung lobe (11)
Aspect: anatomical structure
Further genes annotated only to more specific terms: 311

Genes expressed here, continued:
- Rarg: (TS21, RNA in situ) PMID:12834868; (TS28, northern) PMID:2544807; 10 more
- Rars1 (arginyl-tRNA synthetase 1): (TS22, RNA in situ) PMID:14681479
- Rars2: (TS22, RNA in situ) PMID:14681479
- Rasa1: (TS28, knock-in reporter) PMID:24194600
- Rasa3: (TS28, knock-in reporter) PMID:24194600
- Rasd1: (TS28, knock-in reporter) PMID:24194600
- Rasd2: (TS28, northern) PMID:15199135
- Rasgrp4: (TS28, RT-PCR) PMID:12817022
- Rasl11b: (TS23, RNA in situ) PMID:21267068
- Rassf10: (TS26, RT-PCR) PMID:32047266; (TS27, RT-PCR) PMID:32047266; 3 more
- Rassf7 (Ras association (RalGDS/AF-6) domain family (N-terminal) member 7): (TS23, RNA in situ) PMID:21267068
- Rassf8: (TS28, knock-in reporter) PMID:24194600; (TS23, RNA in situ) PMID:20514026
- Raver1: (TS28, northern) PMID:16051233
- Raver2: (TS28, northern) PMID:16051233
- Rax: (TS28, RT-PCR) PMID:15703187
- Rb1 (RB transcriptional corepressor 1): (TS28, northern) PMID:2671991; (TS26, western) PMID:8682293; 1 more
- Rbbp4: (TS22, western) PMID:12376095; (TS28, RNase protection) PMID:7503932
- Rbbp7: (TS22, western) PMID:12376095; (TS28, RNase protection) PMID:7503932
- Rbck1: (TS21, RT-PCR) PMID:20956555
- Rbfox1: (TS23, immunohistochemistry) PMID:11471052
- Rbl1: (TS28, northern) PMID:7490090; (TS27, northern) PMID:7490090; 3 more
- Rbl2: (TS28, knock-in reporter) PMID:24194600; (TS28, northern) PMID:9019172; 2 more
- Rbm11: (TS22, RNA in situ) PMID:14681479
- Rbm22: (TS28, knock-in reporter) PMID:24194600
- Rbm24: (TS28, RT-PCR) PMID:25313962
- Rbm27 (RNA binding motif protein 27): (TS22, RNA in situ) PMID:30728831
- Rbm4: (TS22, RNA in situ) PMID:14681479
- Rbm42: (TS28, northern) PMID:19170760
- Rbm46: (TS23, RNA in situ) PMID:21267068
- Rbm47: (TS23, RNA in situ) PMID:21267068; (TS28, western) PMID:24916387
- Rbm5: (TS28, RT-PCR) PMID:29176597; (TS26, RT-PCR) PMID:29176597; 1 more
- Rbm6: (TS28, northern) PMID:10353602
- Rbms1: (TS28, knock-in reporter) PMID:24194600
- Rbp1: (TS20, RNA in situ) PMID:28705898; (TS26, RT-PCR) PMID:32001436; 1 more
- Rbp4: (TS26, RT-PCR) PMID:36920550; (TS26, RT-PCR) PMID:32001436; 1 more
- Rbpjl (recombination signal binding protein for immunoglobulin kappa J region-like): (TS28, knock-in reporter) PMID:24194600
- Rbpms: (TS28, RT-PCR) PMID:40602408
- Rbpms2: (TS21, RT-PCR) PMID:17431699; (TS28, RT-PCR) PMID:40602408
- Rcan1: (TS28, northern) PMID:11231093; (TS22, RNA in situ) PMID:14681479; 2 more
- Rcan3: (TS28, northern) PMID:11080588
- Rcc1: (TS23, RNA in situ) PMID:21267068; (TS28, RT-PCR) PMID:8842733
- Rcc2: (TS28, knock-in reporter) PMID:24194600
- Rcor2: (TS28, RT-PCR) PMID:31202927
- Rdh1: (TS22, RNA in situ) PMID:11562362
- Rdh10 (retinol dehydrogenase 10 (all-trans)): (TS22, RNA in situ) PMID:14681479; (TS17, RNA in situ) PMID:17473173
- Rdx (radixin): (TS28, knock-in reporter) PMID:24194600
- Rec8: (TS23, RNA in situ) PMID:21267068; (TS22, RNA in situ) PMID:14681479
- Recql4: (TS28, northern) PMID:19720120
- Redic1: (TS28, RT-PCR) PMID:37612290
- Rela: (TS20, northern) PMID:18161062; (TS23, RT-PCR) PMID:18161062; 10 more
- Relb: (TS22, northern) PMID:10077625
- Reln: (TS22, RNA in situ) PMID:9337136; (TS22, RNA in situ) PMID:14681479
- Ren1: (TS19, RT-PCR) PMID:19998061; (TS27, RT-PCR) PMID:19998061; 3 more
- Reps1: (TS23, RNA in situ) PMID:21267068
- Rer1: (TS28, knock-in reporter) PMID:24194600
- Rere: (TS23, RNA in situ) PMID:21267068
- Rest: (TS21, RNA in situ) PMID:7871435
- Ret: (TS28, RT-PCR); (TS28, RT-PCR) PMID:25839327; 5 more
- Retnla: (TS28, northern) PMID:15117738; (TS28, northern) PMID:11209052; 12 more
- Retnlb: (TS28, northern) PMID:11209052
- Retreg1 (reticulophagy regulator 1): (TS28, northern) PMID:19838196
- Retreg2: (TS28, northern) PMID:19838196; (TS22, RNA in situ) PMID:19838196
- Retreg3: (TS28, northern) PMID:19838196; (TS22, RNA in situ) PMID:19838196
- Retsat: (TS28, knock-in reporter) PMID:24194600
- Rev3l: (TS28, knock-in reporter) PMID:24194600
- Rexo2: (TS28, knock-in reporter) PMID:24194600
- Rexo4: (TS28, knock-in reporter) PMID:24194600
- Rfc1: (TS28, knock-in reporter) PMID:24194600
- Rffl: (TS28, RT-PCR) PMID:12383505
- Rfk: (TS22, RNA in situ) PMID:14681479
- Rflna: (TS20, RNA in situ) PMID:15661651
- Rflnb: (TS20, RNA in situ) PMID:15661651
- Rfng: (TS21, RNA in situ) PMID:11044610
- Rfx2: (TS25, RT-PCR) PMID:32317081; (TS22, RT-PCR) PMID:32317081
- Rfx3: (TS22, RT-PCR) PMID:32317081; (TS25, RT-PCR) PMID:32317081
- Rfx7: (TS22, RNA in situ) PMID:14681479; (TS28, knock-in reporter) PMID:24194600
- Rgl2: (TS28, RT-PCR)
- Rgl3 (ral guanine nucleotide dissociation stimulator-like 3): (TS28, northern) PMID:10869344
- Rgma: (TS22, RNA in situ) PMID:15053976
- Rgmb (repulsive guidance molecule family member B): (TS22, RNA in situ) PMID:15053976
- Rgp1: (TS28, knock-in reporter) PMID:24194600
- Rgs11: (TS22, RNA in situ) PMID:30728831
- Rgs12: (TS21, immunohistochemistry) PMID:16145674
- Rgs2: (TS28, RT-PCR)
- Rgs22: (TS28, knock-in reporter) PMID:24194600
- Rgs3: (TS28, RT-PCR) PMID:12036301; (TS28, northern) PMID:12036301; 1 more
- Rgs4: (TS28, knock-in reporter); (TS28, RT-PCR)
- Rgs5: (TS23, RNA in situ) PMID:21267068; (TS28, RT-PCR); 1 more
- Rhbdd2: (TS28, northern) PMID:23386608
- Rhbdf1 (rhomboid 5 homolog 1): (TS28, northern) PMID:8838797; (TS28, knock-in reporter) PMID:24194600
- Rhbdl2: (TS28, RT-PCR) PMID:31202927
- Rhbdl3: (TS28, knock-in reporter) PMID:24194600
- Rhd: (TS28, northern) PMID:10495887
- Rhoa: (TS23, RNA in situ) PMID:21267068; (TS23, western) PMID:26035863
- Rhobtb1: (TS28, northern) PMID:12426103
- Rhobtb2: (TS28, northern) PMID:12426103; (TS24, RT-PCR) PMID:15567721
- Rhobtb3: (TS28, northern) PMID:12426103
- Rhod: (TS28, RT-PCR)
- Rhox5: (TS22, RNA in situ) PMID:14681479
- Rhpn2: (TS28, RT-PCR) PMID:31202927
- Rian: (TS23, RNA in situ) PMID:21855964; (TS23, RNA in situ) PMID:21305344; 10 more
- Ric8a: (TS28, knock-in reporter) PMID:24194600; (TS21, RT-PCR) PMID:17431699
- Rida: (TS28, RT-PCR)
- Riiad1: (TS28, knock-in reporter) PMID:24194600
- Rilpl2: (TS28, knock-in reporter) PMID:24194600
- Rimkla (ribosomal modification protein rimK-like family member A): (TS28, RT-PCR) PMID:21454531; (TS28, northern) PMID:21454531
- Rin3: (TS28, knock-in reporter) PMID:24194600
- Rint1: (TS28, knock-in reporter) PMID:24194600
- Ripk1: (TS20, immunohistochemistry) PMID:21368761; (TS28, western) PMID:31519886
- Ripk3: (TS28, western) PMID:31519886; (TS20, immunohistochemistry) PMID:21368761; 1 more
- Ripk4 (receptor-interacting serine-threonine kinase 4): (TS22, RNA in situ) PMID:12466854; (TS28, RT-PCR) PMID:12466854
- Ripor1: (TS28, RT-PCR) PMID:15537664
- Ripor2: (TS28, RT-PCR) PMID:24958875; (TS23, RT-PCR) PMID:24958875
- Ripply3: (TS22, RNA in situ) PMID:12466854; (TS28, RT-PCR) PMID:12466854
- Rlf: (TS28, western) PMID:25857663
- Rmc1: (TS28, northern) PMID:9211850
- Rmp64: (TS28, knock-in reporter) PMID:24194600
- Rn18s: (TS20, RT-PCR) PMID:25723738; (TS19, RT-PCR) PMID:25723738; 6 more
- Rn7sk: (TS28, RT-PCR) PMID:29091296
- Rnase1: (TS28, RT-PCR)
- Rnaseh2b: (TS23, RNA in situ) PMID:21267068
- Rnaset2b: (TS28, knock-in reporter) PMID:24194600
- Rnd3: (TS28, RT-PCR) PMID:23630292
- Rnf10: (TS28, knock-in reporter) PMID:24194600
- Rnf11: (TS22, RNA in situ) PMID:14681479; (TS28, northern) PMID:10673045; 1 more
- Rnf112: (TS28, knock-in reporter) PMID:24194600
- Rnf121: (TS28, knock-in reporter) PMID:24194600
- Rnf13 (ring finger protein 13): (TS28, knock-in reporter) PMID:24194600
- Rnf133: (TS28, knock-in reporter) PMID:24194600
- Rnf141 (ring finger protein 141): (TS28, northern) PMID:12804569
- Rnf149: (TS22, RNA in situ) PMID:14681479
- Rnf166: (TS28, western) PMID:33130818; (TS28, RT-PCR) PMID:33130818
- Rnf180 (ring finger protein 180): (TS28, northern) PMID:18363970
- Rnf186: (TS28, knock-in reporter) PMID:24194600
- Rnf25: (TS28, knock-in reporter) PMID:24194600
- Rnf31: (TS28, western) PMID:14678832; (TS25, RNA in situ) PMID:14678832; 3 more
- Rnf4: (TS23, RNA in situ) PMID:20696907; (TS28, northern) PMID:10849425; 2 more
- Rngtt: (TS28, northern) PMID:9371772
- Rnmt: (TS28, knock-in reporter) PMID:24194600; (TS23, RNA in situ) PMID:21267068
- Robo1: (TS21, northern) PMID:12609596; (TS22, northern) PMID:12609596; 12 more
- Robo2: (TS24, northern) PMID:12609596; (TS25, northern) PMID:12609596; 7 more
- Rock1: (TS28, RT-PCR) PMID:17606625; (TS28, northern) PMID:8772201
- Rock2: (TS28, RT-PCR) PMID:17606625; (TS28, northern) PMID:8772201
- Rogdi: (TS28, RT-PCR) PMID:11740862
- Ropn1l: (TS28, RT-PCR) PMID:8842733
- Ror1: (TS22, RNA in situ) PMID:14681479; (TS27, RT-PCR) PMID:27162350
- Ror2: (TS22, RNA in situ) PMID:19785987
- Rora: (TS23, RNA in situ) PMID:21267068; (TS28, northern) PMID:7838156; 3 more
- Ros1: (TS27, RNase protection) PMID:1638975; (TS28, RNase protection) PMID:1638975; 3 more
- Rp2: (TS23, RNA in situ) PMID:21267068; (TS28, northern) PMID:9697692
- Rpa1: (TS28, knock-in reporter) PMID:24194600
- Rpe: (TS22, RNA in situ) PMID:14681479
- Rpgr: (TS28, northern) PMID:9677393
- Rpia: (TS22, RNA in situ) PMID:14681479
- Rpl10a: (TS28, northern) PMID:7609734
- Rpl22: (TS26, RT-PCR) PMID:16869965
- Rpl28: (TS28, northern) PMID:7515017
- Rpl29: (TS26, RNA in situ) PMID:10964519; (TS28, northern) PMID:8224911
- Rpl5: (TS28, northern) PMID:12051830
- Rpl6: (TS28, northern) PMID:12031506
- Rplp0: (TS28, northern) PMID:18391541
- Rpn1: (TS22, RNA in situ) PMID:14681479
- Rpn2: (TS22, RNA in situ) PMID:14681479
- Rpp14: (TS22, RNA in situ) PMID:14681479
- Rpp30: (TS23, RNA in situ) PMID:21267068
- Rprd1b: (TS28, immunohistochemistry) PMID:22264791; (TS28, western) PMID:22264791
- Rps29: (TS28, RT-PCR)
- Rps4x: (TS28, RT-PCR)
- Rps5: (TS28, RT-PCR) PMID:12466854
- Rps6: (TS28, RT-PCR) PMID:15939374
- Rps6ka2: (TS28, northern) PMID:10430666; (TS22, RNA in situ) PMID:14681479
- Rps6ka3: (TS21, RNA in situ) PMID:12711546
- Rps6ka6: (TS21, RNA in situ) PMID:12711546
- Rps6kb1: (TS26, western) PMID:34793600
- Rps6kl1: (TS23, RNA in situ) PMID:21267068
- Rpsa: (TS28, RT-PCR)
- Rptor: (TS28, knock-in reporter) PMID:24194600
- Rr562: (TS21, RNA in situ) PMID:11874916
- Rr563: (TS21, RNA in situ) PMID:11874916
- Rrad: (TS28, knock-in reporter) PMID:24194600; (TS28, northern) PMID:16221735
- Rras: (TS28, western) PMID:16980617; (TS28, RT-PCR)
- Rras2: (TS28, knock-in reporter) PMID:22535521; (TS28, western) PMID:16980617; 2 more
- Rrbp1: (TS28, northern) PMID:11167022
- Rrm1 (ribonucleotide reductase M1): (TS22, RNA in situ) PMID:14681479; (TS23, RNA in situ) PMID:21267068
- Rrm2: (TS22, RNA in situ) PMID:14681479; (TS23, RNA in situ) PMID:21267068
- Rrm2b: (TS22, RNA in situ) PMID:14681479
- Rrp1: (TS28, RT-PCR) PMID:12466854
- Rrp1b: (TS22, RNA in situ) PMID:12466854; (TS28, RT-PCR) PMID:12466854
- Rrp8: (TS28, knock-in reporter) PMID:24194600
- Rsl1d1: (TS28, northern) PMID:17158916
- Rsph1: (TS28, RT-PCR) PMID:12466854; (TS28, knock-in reporter) PMID:24194600; 1 more
- Rsph9: (TS28, knock-in reporter) PMID:24194600
- Rspo1: (TS28, northern) PMID:14732490; (TS28, knock-in reporter) PMID:24194600
- Rspo2: (TS21, RT-PCR) PMID:19233133; (TS25, RNA in situ) PMID:17035101; 10 more
- Rtkn: (TS28, RT-PCR)
- Rtkn2: (TS28, RT-PCR) PMID:11740862
- Rtl1: (TS20, RT-PCR) PMID:39382697; (TS28, northern) PMID:19194500; 3 more
- Rtl3: (TS28, RT-PCR) PMID:15716091; (TS22, RT-PCR) PMID:15716091
- Rtl4: (TS28, RT-PCR) PMID:15716091; (TS22, RT-PCR) PMID:15716091
- Rtl5: (TS22, RT-PCR) PMID:15716091; (TS28, RT-PCR) PMID:15716091
- Rtl6: (TS22, RT-PCR) PMID:15716091; (TS28, RT-PCR) PMID:36162816; 2 more
- Rtl9: (TS28, RT-PCR) PMID:15716091
- Rtn2: (TS22, RNA in situ) PMID:14681479; (TS28, northern) PMID:9530622
- Rtn3: (TS28, northern) PMID:11990451; (TS28, RNase protection) PMID:11990451; 1 more
- Rtn4ip1: (TS28, knock-in reporter) PMID:24194600
- Rtn4r: (TS28, RT-PCR) PMID:14614146
- Rtraf: (TS28, knock-in reporter) PMID:24194600
- Rufy1: (TS27, western) PMID:24720729
- Rufy2: (TS27, western) PMID:24720729
- Rufy3: (TS28, knock-in reporter) PMID:24194600
- Rufy4: (TS27, western) PMID:24720729
- Runx1: (TS22, RNA in situ) PMID:7647375; (TS27, knock-in reporter) PMID:12811823; 5 more
- Runx1t1: (TS28, northern) PMID:10022820; (TS22, RNA in situ) PMID:14681479
- Runx2 (runt related transcription factor 2): (TS22, RNA in situ) PMID:14681479; (TS28, RT-PCR) PMID:23532528; 2 more
- Runx3: (TS28, nuclease S1) PMID:11483356; (TS28, RT-PCR) PMID:23532528
- Rwdd2b: (TS22, RNA in situ) PMID:10729227; (TS28, RT-PCR) PMID:12466854; 1 more
- Rxfp1: (TS28, RT-PCR) PMID:15256493
- Rxfp2: (TS28, RT-PCR) PMID:15256493
- Rxfp4: (TS28, knock-in reporter) PMID:24194600
- Rxrg: (TS22, RNA in situ) PMID:14681479
- Rybp: (TS28, northern) PMID:26110923
- Ryk: (TS28, RT-PCR); (TS28, northern) PMID:1334548; 2 more
- Ryr2: (TS28, knock-in reporter) PMID:24194600
- S100a1: (TS28, western) PMID:24239551; (TS28, northern) PMID:11108964
- S100a10: (TS22, RNA in situ) PMID:14681479
- S100a11: (TS28, northern) PMID:10497345
- S100a16: (TS23, RNA in situ) PMID:21267068
- S100a4 (S100 calcium binding protein A4): (TS28, northern) PMID:7615639; (TS28, immunohistochemistry) PMID:23341776; 1 more
- S100b: (TS26, RT-PCR) PMID:27914912; (TS28, RT-PCR) PMID:12466854; 3 more
- S1pr1 (sphingosine-1-phosphate receptor 1): (TS28, northern) PMID:9931453; (TS28, northern) PMID:11443127; 4 more
- S1pr2 (sphingosine-1-phosphate receptor 2): (TS28, northern) PMID:11443127; (TS28, northern) PMID:9931453; 2 more
- S1pr3: (TS22, RNA in situ) PMID:9931453; (TS22, RNA in situ) PMID:11443127; 5 more
- S1pr4: (TS28, RT-PCR); (TS28, northern) PMID:11443127; 1 more
- S1pr5: (TS28, northern) PMID:12401212
- Sac3d1: (TS28, northern) PMID:18838617
- Sacm1l: (TS28, knock-in reporter) PMID:24194600
- Safb: (TS28, RT-PCR) PMID:15798188
- Sall2: (TS28, northern) PMID:10602995
- Samd1 (sterile alpha motif domain containing 1): (TS24, RT-PCR) PMID:36810619; (TS26, RT-PCR) PMID:36810619; 3 more
- Samd9l: (TS28, knock-in reporter) PMID:21412262; (TS28, knock-in reporter) PMID:24194600; 1 more
- Sapcd2: (TS20, RNA in situ) PMID:15567712
- Sars1: (TS28, knock-in reporter) PMID:24194600
- Sars2: (TS22, RNA in situ) PMID:14681479
- Sart1: (TS28, knock-in reporter) PMID:24194600
- Sart3: (TS28, northern) PMID:10761712; (TS22, northern) PMID:10761712; 3 more
- Sat1: (TS22, RNA in situ) PMID:14681479
- Satb1: (TS22, RNA in situ) PMID:14681479
- Sav1: (TS28, northern) PMID:11027580
- Saxo4: (TS28, knock-in reporter) PMID:24194600
- Sbds: (TS28, western) PMID:16914746; (TS28, northern) PMID:16914746
- Sbf2: (TS28, northern) PMID:16750429
- Sbk1: (TS22, RNA in situ) PMID:14681479
- Sbno1: (TS28, RT-PCR) PMID:17045962; (TS28, knock-in reporter) PMID:24194600
- Scaf4: (TS22, RNA in situ) PMID:12466854; (TS22, RNA in situ) PMID:14681479
- Scamp5: (TS28, knock-in reporter) PMID:24194600
- Scara5: (TS17, western) PMID:40468068; (TS28, western) PMID:23499552; 2 more
- Scarb1: (TS28, RT-PCR) PMID:15265030
- Scd2: (TS22, RNA in situ) PMID:14681479; (TS17, RT-PCR) PMID:19998061; 2 more
- Scd3: (TS23, RNA in situ) PMID:21267068
- Scg2: (TS22, RNA in situ) PMID:14681479
- Scg3: (TS23, RNA in situ) PMID:21267068
- Scg5: (TS26, RT-PCR) PMID:27914912
- Scgb1a1: (TS26, immunohistochemistry) PMID:15580568; (TS26, immunohistochemistry) PMID:17765889; 56 more
- Scgb3a1: (TS26, RT-PCR) PMID:30768367; (TS26, RT-PCR) PMID:12438750; 18 more
- Scgb3a2: (TS26, northern) PMID:12175512; (TS19, RT-PCR) PMID:18632661; 23 more
- Scin (scinderin): (TS27, western) PMID:9819354; (TS28, western) PMID:9819354; 1 more
- Scmh1: (TS28, northern) PMID:10653359
- Scn11a: (TS28, RT-PCR)
- Scn8a: (TS28, RT-PCR) PMID:9295353
- Scnn1a: (TS28, northern) PMID:9284273; (TS27, northern) PMID:9284273; 5 more
- Scnn1b: (TS24, RNase protection) PMID:12176733; (TS28, knock-in reporter) PMID:24194600; 2 more
- Scnn1g: (TS26, RNase protection) PMID:12176733; (TS26, RT-PCR) PMID:17438133; 2 more
- Sco1: (TS28, northern) PMID:20864674
- Sco2: (TS28, northern) PMID:20864674
- Scpep1: (TS20, immunohistochemistry) PMID:16461364; (TS28, immunohistochemistry) PMID:16461364; 3 more
- Scube2: (TS28, northern) PMID:11287194
- Scube3: (TS17, RNA in situ) PMID:17258941; (TS19, RNA in situ) PMID:17258941
- Scx: (TS21, RT-PCR) PMID:16971476; (TS20, RNA in situ) PMID:14568104; 2 more
- Sdc1: (TS20, immunohistochemistry) PMID:7867507; (TS28, RNase protection) PMID:10373479; 2 more
- Sdc2: (TS28, northern) PMID:8187643
- Sdc4: (TS23, RNA in situ) PMID:21267068; (TS28, knock-in reporter) PMID:24194600; 1 more
- Sdf4: (TS28, RT-PCR)
- Sdha (succinate dehydrogenase complex, subunit A, flavoprotein (Fp)): (TS28, knock-in reporter) PMID:24194600; (TS22, RNA in situ) PMID:17626619; 1 more
- Sdhaf1: (TS28, knock-in reporter) PMID:24194600
- Sdhb: (TS22, RNA in situ) PMID:14681479; (TS22, RNA in situ) PMID:17626619
- Sdhc: (TS22, RNA in situ) PMID:17626619; (TS22, RNA in situ) PMID:14681479; 1 more
- Sdhd: (TS28, RT-PCR) PMID:15939374; (TS22, RNA in situ) PMID:14681479; 1 more
- Sdk1: (TS25, northern) PMID:15213259
- Sdk2: (TS25, northern) PMID:15213259
- Sdr9c7: (TS28, northern) PMID:12234675
- Sds: (TS28, RT-PCR) PMID:15757516
- Sdsl: (TS28, RT-PCR) PMID:15757516
- Sebox (SEBOX homeobox): (TS28, RT-PCR) PMID:18753614; (TS28, RT-PCR) PMID:22805237; 1 more
- Sec11a (SEC11 homolog A, signal peptidase complex subunit): (TS22, RNA in situ) PMID:14681479
- Sec11c: (TS22, RNA in situ) PMID:14681479
- Sec14l1: (TS23, RNA in situ) PMID:21267068
- Sel1l: (TS28, northern) PMID:9858735
- Sele: (TS28, RT-PCR) PMID:37930129; (TS28, western) PMID:37930129
- Selenbp1: (TS28, knock-in reporter) PMID:24194600
- Selenoh: (TS28, northern) PMID:17337453
- Selenon: (TS28, western) PMID:21858002
- Sem1: (TS28, RT-PCR); (TS22, RNA in situ) PMID:14681479; 1 more
- Sema3a: (TS19, RNA in situ) PMID:7748561; (TS20, RT-PCR) PMID:11025205; 7 more
- Sema3b: (TS22, RT-PCR) PMID:22955271
- Sema3c (sema domain, immunoglobulin domain (Ig), short basic domain, secreted, (semaphorin) 3C): (TS22, RNA in situ) PMID:14681479; (TS20, RNA in situ) PMID:11688557; 3 more
- Sema3d: (TS28, RT-PCR) PMID:25839327
- Sema3e: (TS28, RT-PCR) PMID:25839327; (TS23, RNA in situ) PMID:21267068
- Sema3f: (TS26, RNA in situ) PMID:40118055; (TS25, RNA in situ) PMID:9875739; 4 more
- Sema3g: (TS26, RNA in situ) PMID:40118055
- Sema4c: (TS27, RNA in situ) PMID:7656991; (TS24, RNA in situ) PMID:7656991
- Sema4d: (TS28, RNase protection) PMID:8969198; (TS22, RNA in situ) PMID:8969198
- Sema4f: (TS22, RNA in situ) PMID:30728831
- Sema5a: (TS22, RNA in situ) PMID:14681479; (TS28, knock-in reporter); 3 more
- Sema6a: (TS24, RNA in situ) PMID:9204478
- Sema6b: (TS28, northern) PMID:9361278
- Sema6c: (TS28, RT-PCR); (TS28, knock-in reporter)
- Sema6d: (TS28, northern) PMID:14715272; (TS28, RT-PCR) PMID:14715272
- Sema7a: (TS22, RNA in situ) PMID:14681479
- Sephs2: (TS28, northern) PMID:8986768; (TS22, RNA in situ) PMID:14681479
- Septin5: (TS28, RT-PCR) PMID:14614146; (TS28, knock-in reporter) PMID:24194600; 1 more
- Septin7: (TS22, RNA in situ) PMID:14681479
- Septin9: (TS28, northern) PMID:10666245; (TS28, northern) PMID:12039034
- Serf2: (TS28, RT-PCR) PMID:37130781
- Serpinb11: (TS28, RT-PCR) PMID:17562709
- Serpinb2: (TS28, RT-PCR) PMID:8902998
- Serpinb3c: (TS28, RT-PCR) PMID:9828132; (TS28, northern) PMID:9828132
- Serpinb5: (TS23, RNA in situ) PMID:21267068
- Serpinb6a: (TS23, RT-PCR) PMID:7608171; (TS28, northern) PMID:16175637; 2 more
- Serpinb9: (TS28, northern) PMID:9182575
- Serpine1: (TS26, RT-PCR) PMID:18095342; (TS25, RT-PCR) PMID:18095342; 3 more
- Serpine2: (TS24, RT-PCR) PMID:12713735; (TS24, RNA in situ) PMID:8306878; 4 more
- Serpinf1: (TS17, immunohistochemistry) PMID:31028961; (TS22, RNA in situ) PMID:14681479
- Sesn1: (TS28, knock-in reporter) PMID:24194600
- Setd4: (TS28, RT-PCR) PMID:12466854; (TS22, RNA in situ) PMID:12466854
- Setd5: (TS28, RT-PCR) PMID:24562769; (TS22, RNA in situ) PMID:14681479
- Setd6: (TS28, knock-in reporter) PMID:24194600
- Setmar: (TS22, RNA in situ) PMID:14681479
- Sez6: (TS28, RT-PCR) PMID:9073173
- Sf3a2: (TS28, RNase protection) PMID:8541848
- Sf3a3 (splicing factor 3a, subunit 3): (TS28, RT-PCR) PMID:21283520; (TS23, RT-PCR) PMID:21283520
- Sf3b1: (TS28, northern) PMID:11252167
- Sfmbt1: (TS28, northern) PMID:10806358; (TS26, northern) PMID:10806358
- Sfmbt2: (TS28, RT-PCR) PMID:17302988
- Sfn: (TS22, RNA in situ) PMID:14681479; (TS28, RT-PCR) PMID:21574244
- Sfrp1: (TS22, RNA in situ) PMID:11731265; (TS19, RNA in situ) PMID:11731265; 1 more
- Sfrp2: (TS17, RNA in situ) PMID:11731265; (TS20, RNA in situ) PMID:28705898; 5 more
- Sfrp4: (TS22, RNA in situ) PMID:11731265
- Sfta3: (TS20, RT-PCR) PMID:24939938; (TS28, RT-PCR) PMID:24939938; 2 more
- Sftpa1: (TS28, western) PMID:23590306; (TS28, western) PMID:26847765; 34 more
- Sftpb: (TS27, western) PMID:7644495; (TS27, western) PMID:31240265; 60 more
- Sftpc: (TS20, RNA in situ) PMID:17220277; (TS20, RT-PCR) PMID:25723738; 101 more
- Sftpd (surfactant associated protein D): (TS26, immunohistochemistry) PMID:15580568; (TS26, western) PMID:35682694; 14 more
- Sfxn1: (TS28, knock-in reporter) PMID:24194600
- Sfxn5: (TS28, knock-in reporter) PMID:24194600
- Sgce: (TS28, northern) PMID:10757814
- Sgk1 (serum/glucocorticoid regulated kinase 1): (TS20, RNA in situ) PMID:11335130; (TS15, RNA in situ) PMID:11335130; 2 more
- Sgk3: (TS22, RNA in situ) PMID:14681479
- Sgms1: (TS22, RNA in situ) PMID:30728831; (TS22, RNA in situ) PMID:14681479
- Sgms2 (sphingomyelin synthase 2): (TS28, RT-PCR) PMID:31202927
- Sgo1: (TS22, RNA in situ) PMID:14681479
- Sgpl1: (TS28, knock-in reporter) PMID:24194600
- Sgsm2: (TS28, northern) PMID:17509819
- Sgsm3: (TS28, northern) PMID:17509819
- Sgta (small glutamine-rich tetratricopeptide repeat (TPR)-containing, alpha): (TS28, knock-in reporter) PMID:24194600
- Sh3bgr: (TS28, RT-PCR) PMID:12466854; (TS22, RNA in situ) PMID:14681479
- Sh3gl1: (TS28, northern) PMID:10816441
- Sh3gl2: (TS20, RNA in situ) PMID:10816441; (TS22, RNA in situ) PMID:10816441
- Sh3gl3: (TS22, RNA in situ) PMID:10816441; (TS20, RNA in situ) PMID:10816441
- Sh3glb2 (SH3-domain GRB2-like endophilin B2): (TS23, RNA in situ) PMID:21267068
- Sh3pxd2a: (TS28, northern) PMID:9687503
- Sh3rf3: (TS23, RNA in situ) PMID:21267068
- Sharpin: (TS21, RT-PCR) PMID:20956555
- Shc2: (TS23, RNA in situ) PMID:21267068
- Shc3: (TS28, RT-PCR)
- Shc4: (TS24, RNA in situ) PMID:22948967
- Shh: (TS27, RNA in situ) PMID:9006067; (TS20, RNA in situ) PMID:17962963; 43 more
- Shisa4: (TS22, RNA in situ) PMID:17481602
- Shox2: (TS28, northern) PMID:8855241
- Shroom4: (TS28, RT-PCR) PMID:16249884
- Shtn1: (TS23, RNA in situ) PMID:21267068
- Siae (sialic acid acetylesterase): (TS28, northern) PMID:8662838
- Siah1a: (TS28, northern) PMID:8404535
- Siah1b: (TS22, RNA in situ) PMID:14681479
- Siah2: (TS28, northern) PMID:8404535
- Siglece: (TS28, northern) PMID:11171044
- Sigmar1: (TS28, northern) PMID:14622179
- Sik1: (TS28, northern) PMID:7893599; (TS22, RNA in situ) PMID:14681479; 2 more
- Sike1: (TS25, western) PMID:39417621
- Sim2: (TS28, RT-PCR) PMID:8661115; (TS19, RT-PCR) PMID:19998061; 16 more
- Sinhcaf: (TS20, RNA in situ) PMID:30070635
- Sipa1: (TS28, northern) PMID:7799964
- Sipa1l1: (TS28, knock-in reporter) PMID:24194600
- Sirt1: (TS22, immunohistochemistry) PMID:21054562; (TS28, RT-PCR) PMID:14706864; 4 more
- Sirt3: (TS28, knock-in reporter) PMID:24194600
- Sirt4: (TS28, knock-in reporter) PMID:24194600
- Sirt6: (TS28, northern) PMID:15795229
- Sirt7: (TS28, northern) PMID:16618798
- Six2: (TS20, immunohistochemistry) PMID:31242448
- Six3: (TS28, RT-PCR) PMID:15703187
- Six3os1: (TS28, RT-PCR) PMID:15703187
- Six5: (TS28, RT-PCR) PMID:9158137; (TS22, RNA in situ) PMID:14681479
- Six6: (TS28, RT-PCR) PMID:15703187
- Ska2: (TS28, knock-in reporter) PMID:24194600
- Skil (SKI-like proto-oncogene): (TS21, RNA in situ) PMID:8834472; (TS28, RNase protection) PMID:8834472; 1 more
- Skint10: (TS28, RT-PCR) PMID:18408721
- Skint11: (TS28, RT-PCR) PMID:18408721
- Skint2: (TS28, RT-PCR) PMID:18408721
- Skint3: (TS28, RT-PCR) PMID:18408721
- Skint4: (TS28, RT-PCR) PMID:18408721
- Skint5: (TS28, RT-PCR) PMID:18408721
- Skint6: (TS28, RT-PCR) PMID:18408721
- Skint7: (TS28, RT-PCR) PMID:18408721
- Skint8: (TS28, RT-PCR) PMID:18408721
- Skint9: (TS28, RT-PCR) PMID:18408721
- Skor1: (TS22, RNA in situ) PMID:17292623
- Sla: (TS28, northern) PMID:7543898
- Slain1: (TS28, RT-PCR) PMID:20563991; (TS28, RT-PCR) PMID:16546155; 1 more
- Slamf9: (TS23, RNA in situ) PMID:21267068
- Slbp: (TS28, RT-PCR) PMID:26159997
- Slc10a7 (solute carrier family 10 (sodium/bile acid cotransporter family), member 7): (TS22, RNA in situ) PMID:30082715
- Slc11a1: (TS28, RT-PCR)
- Slc11a2: (TS28, RT-PCR) PMID:8661115; (TS17, western) PMID:40468068
- Slc12a2: (TS26, RNA in situ) PMID:11287208; (TS20, RNA in situ) PMID:11287208; 4 more
- Slc12a4: (TS28, RT-PCR) PMID:15537664
- Slc13a1: (TS22, RNA in situ) PMID:14681479; (TS28, RT-PCR) PMID:31202927
- Slc13a4 (solute carrier family 13 (sodium/sulfate symporters), member 4): (TS23, RNA in situ) PMID:21267068
- Slc13a5: (TS28, RT-PCR) PMID:31202927
- Slc15a2: (TS22, RNA in situ) PMID:14681479
- Slc16a1: (TS22, RNA in situ) PMID:14681479
- Slc16a12: (TS23, RNA in situ) PMID:21267068
- Slc16a2: (TS23, RNA in situ) PMID:21267068; (TS28, northern) PMID:9545634
- Slc16a3: (TS28, RT-PCR) PMID:31202927
- Slc17a5: (TS28, immunohistochemistry) PMID:16023578; (TS24, immunohistochemistry) PMID:16023578; 2 more
- Slc18a1 (solute carrier family 18 (vesicular monoamine), member 1): (TS28, RT-PCR)
- Slc19a1: (TS28, RT-PCR) PMID:12466854; (TS22, RNA in situ) PMID:14681479; 1 more
- Slc19a2 (solute carrier family 19 (thiamine transporter), member 2): (TS28, RT-PCR) PMID:12031504
- Slc1a1: (TS28, RT-PCR); (TS28, knock-in reporter) PMID:24194600
- Slc1a2: (TS28, RT-PCR)
- Slc1a3: (TS28, knock-in reporter) PMID:24194600; (TS28, RT-PCR) PMID:8601800
- Slc1a4: (TS28, RT-PCR) PMID:15631009; (TS23, RNA in situ) PMID:21267068
- Slc22a13: (TS22, RNA in situ) PMID:14681479
- Slc22a15: (TS22, RNA in situ) PMID:14681479
- Slc22a17 (solute carrier family 22 (organic cation transporter), member 17): (TS22, RNA in situ) PMID:14681479
- Slc22a21: (TS28, RT-PCR) PMID:11010964
- Slc22a26: (TS28, RT-PCR) PMID:19417012
- Slc22a27: (TS28, RT-PCR) PMID:19417012
- Slc22a28: (TS28, RT-PCR) PMID:19417012
- Slc22a29: (TS28, RT-PCR) PMID:19417012
- Slc22a3: (TS23, RNA in situ) PMID:21267068
- Slc22a30: (TS28, RT-PCR) PMID:19417012
- Slc22a4: (TS28, western) PMID:11010964; (TS28, RT-PCR) PMID:11010964
- Slc22a5: (TS28, RT-PCR) PMID:11010964; (TS28, western) PMID:11010964
- Slc22a6: (TS28, RT-PCR)
- Slc22a8: (TS28, RT-PCR) PMID:19417012
- Slc23a3: (TS28, RT-PCR)
- Slc24a3: (TS23, RNA in situ) PMID:21267068
- Slc25a1: (TS28, western) PMID:31959914; (TS28, RT-PCR) PMID:14614146
- Slc25a13: (TS21, RNA in situ) PMID:10610724
- Slc25a21: (TS22, RNA in situ) PMID:14681479; (TS28, RT-PCR) PMID:19825180
- Slc25a25: (TS28, knock-in reporter) PMID:24194600
- Slc25a28: (TS28, northern) PMID:16511496
- Slc25a3 (solute carrier family 25 (mitochondrial carrier, phosphate carrier), member 3): (TS28, RT-PCR) PMID:25313962; (TS28, RT-PCR) PMID:36627242; 2 more
- Slc25a37: (TS28, northern) PMID:16511496
- Slc25a4: (TS28, western) PMID:9207786; (TS28, northern) PMID:9207786
- Slc25a46: (TS22, RNA in situ) PMID:14681479
- Slc25a5: (TS28, western) PMID:9207786; (TS28, northern) PMID:9207786
- Slc26a2: (TS22, RNA in situ) PMID:14681479; (TS28, RT-PCR)
- Slc26a7: (TS22, RNA in situ) PMID:14681479
- Slc26a9: (TS22, RNA in situ) PMID:14681479
- Slc27a1: (TS28, northern) PMID:9671728; (TS23, RNA in situ) PMID:21267068; 1 more
- Slc27a2: (TS28, RT-PCR) PMID:9559670
- Slc27a3: (TS28, northern) PMID:9671728
- Slc27a4: (TS28, northern) PMID:9671728
- Slc27a6: (TS23, RNA in situ) PMID:28705898; (TS23, RNA in situ) PMID:21267068; 2 more
- Slc29a1: (TS28, RT-PCR) PMID:11027664; (TS28, northern) PMID:11027664
- Slc2a1: (TS28, RT-PCR) PMID:21574244; (TS28, RT-PCR) PMID:31202927; 1 more
- Slc2a2: (TS28, knock-in reporter) PMID:24194600
- Slc2a3: (TS28, RT-PCR)
- Slc2a4: (TS28, RT-PCR)
- Slc30a2: (TS23, RNA in situ) PMID:21267068
- Slc31a1: (TS28, RNA in situ) PMID:11391004
- Slc32a1 (solute carrier family 32 (GABA vesicular transporter), member 1): (TS22, RNA in situ) PMID:14681479
- Slc35a1: (TS28, northern) PMID:10578063
- Slc35a2: (TS28, northern) PMID:10578063
- Slc35b4: (TS22, RNA in situ) PMID:14681479
- Slc35c1 (solute carrier family 35, member C1): (TS22, RNA in situ) PMID:14681479
- Slc35d1: (TS26, RT-PCR) PMID:17952091
- Slc35f2: (TS22, RNA in situ) PMID:14681479; (TS23, RNA in situ) PMID:21267068
- Slc35h1: (TS22, RNA in situ) PMID:14681479
- Slc36a2: (TS28, RT-PCR) PMID:31202927
- Slc38a1: (TS28, RT-PCR) PMID:31570606; (TS23, RNA in situ) PMID:21267068
- Slc38a10: (TS22, RNA in situ) PMID:14681479
- Slc38a2 (solute carrier family 38, member 2): (TS28, RT-PCR) PMID:31570606; (TS23, RNA in situ) PMID:21267068
- Slc38a3: (TS23, RNA in situ) PMID:21267068
- Slc38a4: (TS23, RT-PCR) PMID:11820791; (TS28, RT-PCR) PMID:31570606
- Slc38a5: (TS23, RNA in situ) PMID:21267068
- Slc38a7: (TS23, RNA in situ) PMID:21267068; (TS22, RNA in situ) PMID:14681479
- Slc39a1: (TS22, RNA in situ) PMID:14681479
- Slc39a10: (TS23, RNA in situ) PMID:21267068
- Slc39a4: (TS22, RNA in situ) PMID:14681479; (TS22, RNA in situ) PMID:30728831
- Slc39a7: (TS28, knock-in reporter) PMID:24194600
- Slc39a8: (TS27, western) PMID:22563477; (TS28, knock-in reporter) PMID:24194600; 2 more
- Slc3a1: (TS22, RNA in situ) PMID:14681479
- Slc3a2: (TS28, northern) PMID:21711689; (TS20, knock-in reporter) PMID:21711689; 1 more
